GO0017025 tbp class protein binding
Homo sapiens, miEAA, miRWalk GO mature

microRNAs (29):
- hsa-miR-7-5p
- hsa-miR-425-5p
- hsa-miR-96-5p
- hsa-miR-26b-5p
- hsa-miR-378a-5p
- hsa-miR-1-3p
- hsa-miR-122-5p
- hsa-miR-92a-3p
- hsa-miR-335-5p
- hsa-miR-21-5p
- hsa-miR-1296-5p
- hsa-miR-19b-3p
- hsa-miR-877-5p
- hsa-miR-375-3p
- hsa-miR-130b-3p
- hsa-miR-15b-5p
- hsa-miR-320a-3p
- hsa-miR-155-5p
- hsa-let-7b-5p
- hsa-miR-330-3p
- hsa-miR-424-5p
- hsa-miR-877-3p
- hsa-miR-18a-5p
- hsa-miR-484
- hsa-miR-1301-3p
- hsa-miR-195-5p
- hsa-let-7a-5p
- hsa-miR-345-5p
- hsa-miR-186-5p
